# ctse

Organism: Homo sapiens
Source: Harmonizome dataset GeneRIF Biological Term Annotations
Set type: biological term
Association: gene-biological term associations from literature-supported statements describing functions of genes
Measurement: association by literature curation

cathepsin E. The protein encoded by this gene is a gastric aspartyl protease that functions as a disulfide-linked homodimer. This protease, which is a member of the peptidase C1 family, has a specificity similar to that of pepsin A and cathepsin D. It is an intracellular proteinase that does not appear to be involved in the digestion of dietary protein and is found in highest concentration in the surface of epithelial mucus-producing cells of the stomach. It is the first aspartic proteinase expressed in the fetal stomach and is found in more than half of gastric cancers. It appears, therefore, to be an oncofetal antigen. Transcript variants utilizing alternative polyadenylation signals and two transcript variants encoding different isoforms exist for this gene. [provided by RefSeq, Jul 2008] (NCBI Entrez Gene Database, 1510)

Genes (2):
- CTSE (cathepsin E)
- TFF1 (trefoil factor 1)
